Relations of Homo sapiens EPHB3 in curated interaction databases, through Pathway Commons

EPHB3 interacts with ADGRG5 (IntAct/BioGRID) [PMID 28514442, 33961781]; AFDN (BIND/IntAct/BioGRID/HPRD) [PMID 9707552]; ALK (IntAct) [PMID 14968112]; CRK (BIND/BioGRID/HPRD) [PMID 9674711]; EFNB1 (BioGRID) [PMID 33961781]; EFNB2 (IntAct/BioGRID) [PMID 26186194, 28514442, 33961781]; EFNB3 (BioGRID/HPRD) [PMID 9484836]; EPHB2 (IntAct/BioGRID) [PMID 35384245]; ERBB2 (BioGRID) [PMID 30898150]; FBXO7 (BioGRID) [PMID 27503909]; FYN (BIND/BioGRID/HPRD) [PMID 9674711]; GBE1 (IntAct/BioGRID) [PMID 21988832]; GJA1 (BioGRID) [PMID 34079125]; GJD3 (BioGRID) [PMID 34079125]; HPCAL1 (IntAct/BioGRID) [PMID 32296183]; HSF2BP (IntAct/BioGRID) [PMID 32296183]; LNX1 (BioGRID) [PMID 22087225]; LYN (BioGRID) [PMID 34079125]; MKRN2 (BioGRID) [PMID 32460013]; NFRKB (IntAct/BioGRID) [PMID 21988832]; NPM1 (IntAct) [PMID 14968112]; PKM (IntAct) [PMID 24606918]; RASA1 (BIND/BioGRID/HPRD) [PMID 9674711]; RNF186 (BioGRID) [PMID 33280498]; RUSF1 (IntAct/BioGRID) [PMID 28514442].
EPHB3 interacts with RYK (BioGRID/HPRD) [PMID 11956217]; TRIM67 (BioGRID) [PMID 36215168].